Organism: Drosophila melanogaster
Source: Alliance of Genome Resources disease annotations
Evidence codes: IEA electronic annotation

Associated genes (2):
- btl (breathless): implicated via orthology, IEA based on FGFR3 (Hsa)
- htl (heartless): implicated via orthology, IEA based on FGFR3 (Hsa), fgfr3 (Dre)

Disease: camptodactyly-tall stature-scoliosis-hearing loss syndrome
A syndrome characterized by camptodactyly, tall stature, scoliosis, and hearing loss that has material basis in partial loss of function in the FGFR3 gene on chromosome 4p16.
Identifier: DOID:0111160
Synonyms: camptodactyly, tall stature, and hearing loss syndrome; CATSHLS; CATSHL syndrome; FGFR3-RELATED CATSHL SYNDROME
Parent terms: is a autosomal genetic disease; is a bone development disease; is a syndrome; is a Hearing Loss; is a Congenital Hand Deformities
